NFATC3 (nuclear factor of activated T cells 3)
Homo sapiens, ChEA3, Enrichr query co-occurrence library

Content: the 300 genes that most often appear with the factor in gene lists submitted for enrichment analysis

Co-occurring genes (298):
NCOA3 TRAF3 EGR1 BHLHE40 NR3C1 ETS1 POLR1G MYC CTDSP2 PDPK1 JUN SMAD3 CDKN1A STAT1 HIF1A HOOK2 EPRS1 PXDN MBNL1 TGFBR2 CREB1 FOS HHAT LRIG1 EFNA2
MACF1 NFAT5 DDIT4 MAP4K4 IQGAP1 PKN1 CD44 PTK2 NFATC1 SRCAP FYN SATB1 BCL2 WNK1 STAT3 NRIP1 PIK3R1 FOXO3 CXCR4 APP ARID5B POLR1B RREB1 ZMYM2 GADD45A
CCND1 MEF2C RUNX1 GNAS ZMIZ1 CELSR1 SP1 GNPDA1 PLPPR3 FANCA ZFHX3 SYNE2 SPEN FOXP1 KMT2C TCF7L2 RERE PIGU AHNAK EDEM1 CFLAR DMTF1 IKZF1 ABL1 GDNF
FOXJ3 TJP1 MAP3K1 CREBBP FOXO1 CLIC4 KAT6A AURKB KAT6B IGF2R HOOK1 ARID1A PTEN AFF1 ZFP36L2 MEF2A MAPK1 NFKB1 BCL6 E2F2 PTPRC NFIA RASA1 NIPBL EP300
GATD3 STK10 LCOR DNMT1 SMC4 CNOT1 MAPK9 CHD9 TSC22D3 SP3 TCF12 ADAM10 SESN1 HSPA8 BPTF CSNK1A1 JARID2 ZFP36 SMAD2 PPARG VEGFA ZNF148 CCND2 IGF1R MYH9
ARHGEF12 ATF6 IKBKB PITRM1 KLF6 SPRED2 MRTFA HIPK2 SRC APBB2 G3BP1 CTCF SMARCC1 UTRN SMARCA2 ATP11B FOSL2 MYBL2 TRIB1 MAPKAPK2 XBP1P1 ZFP36L1 EIF5 AKAP13 HSPA4
TIAM1 ARL4C GNAI2 PRKCSH DUSP12 NCOR1 NFKBIA CRKL PARP1 ZMYND8 SHC1 CDKN1B CAT FLNB CBFB ERBIN CBLB DNAJB1 NFE2L2 ATXN1 PTPN1 ATM SPTAN1 DUSP6 IRF1
MSH6 JUNB HIPK3 CUX1 INSIG1 TNRC6B GSK3B TIMP2 SLC38A1 TXNIP SLC1A4 ADD3 TP53 GADD45B DDR2 KLHL24 RGS2 MCL1 SSBP2 ZBTB20 ITGA6 PAFAH1B1 JADE2 CDK6 MED13L
DNPEP RAB31 NFATC2 MBD1 AFF4 CEMIP2 MAT2A GRN FNDC3B HUWE1 MAN2A1 CTNND1 TFDP1 ITGB1 STAT5B ZEB1 SMAD4 CHD7 CEBPA TFRC LEF1 PICALM CAB39 TES CELF2
SLC38A2 NOTCH1 EZH2 FOXN3 CHEK2 MYCBP2 EIF4G1 KMT2A NCOR2 MBTPS1 SQSTM1 APPBP2 PIK3CA TIPARP ABLIM1 FAT1 NCOA1 AKT3 KDM5B PRNP DLEC1 IL6ST VIM JAK1 CYTH1
MVP ZEB2 ATF7IP RORA HMGA2 SPAG9 ID2 IRF2 RAC2 CHD6 ASH1L STAT6 PRKCA NSD1 CCNA2 NLRP6 HMOX1 LPP CEBPD PRKCB CCND3 MGAM MTF2 ANKRD10 SOCS2
ELK4 CLTC SPTBN1 ITPR1 SMG1 NF1 RELA RB1 EXT1 PDE4DIP MAPK14 SOS1 CRK ATP2A2 NFIL3 BTG2 B2M VGLL4 KLF13 SETD2 HIVEP2 TXNRD1 CARMIL1
